GO term: mitochondrial [2Fe-2S] assembly complex
Species: Caenorhabditis elegans
Database: Gene Ontology annotations
Description: A protein complex capable of forming 2Fe-2S clusters in mitochondria. In humans it consists of ISCU, NFS1, LYRM4, NDUFAB1 and FXN.
Identifier: GO:0099128
Synonyms: mitochondrial ISCU complex
Parent terms: is a mitochondrial protein-containing complex; is a L-cysteine desulfurase complex; is a iron-sulfur cluster assembly complex
Aspect: cellular component
Evidence codes: IEA electronic annotation

Genes annotated directly (1):
- nfs-1 (cysteine desulfurase): part of, IEA
